GO0007162 negative regulation of cell adhesion
Homo sapiens, miEAA, miRWalk GO mature

microRNAs (39):
hsa-let-7b-5p hsa-let-7e-5p hsa-miR-1-3p hsa-miR-122-5p hsa-miR-124-3p hsa-miR-125a-5p hsa-miR-125b-5p hsa-miR-128-3p hsa-miR-130b-3p hsa-miR-132-3p hsa-miR-145-5p hsa-miR-151a-5p hsa-miR-155-5p hsa-miR-16-5p hsa-miR-183-5p hsa-miR-192-5p hsa-miR-193b-3p hsa-miR-203a-3p hsa-miR-205-5p hsa-miR-21-5p hsa-miR-214-3p hsa-miR-215-5p hsa-miR-22-3p hsa-miR-24-3p hsa-miR-26a-5p
hsa-miR-26b-5p hsa-miR-30a-5p hsa-miR-30c-5p hsa-miR-31-5p hsa-miR-335-5p hsa-miR-423-5p hsa-miR-484 hsa-miR-500a-3p hsa-miR-744-5p hsa-miR-760 hsa-miR-877-3p hsa-miR-9-5p hsa-miR-92a-3p hsa-miR-93-5p
